Organism: Rattus norvegicus
Source: Gene Ontology annotations
Aspect: biological process
Evidence codes: IEA electronic annotation; ISO sequence orthology

Genes annotated directly (2):
- Prdm1 (PR/SET domain 1): involved in, IEA; ISO
- Zfp683 (zinc finger protein 683): involved in, IEA; ISO

GO term: regulation of extrathymic T cell differentiation
Any process that modulates the frequency, rate or extent of extrathymic T cell differentiation.
Identifier: GO:0033082
Parent terms: is a regulation of T cell differentiation
Regulates: regulates extrathymic T cell differentiation
